# Lymphoma B-Cell Marginal Zone

Organism: Homo sapiens
Source: miEAA, miRWalk Diseases mature

microRNAs (3):
hsa-miR-200c-3p, hsa-miR-200a-3p, hsa-miR-200b-3p
